Structure: spermatid axoneme
Species: Drosophila melanogaster
Database: Alliance of Genome Resources curated wild-type expression
Description: Flagellar organelle that grows out from the basal body embedded at the base of the nucleus, on an onion stage spermatid. It elongates throughout the elongation stage to extend the length of the sperm tail. It is surrounded by a double membrane (axonemal sheath) and has the characteristic 9+2 disposition, with 9 outer doublet microtubules surrounding a central pair of singlet microtubules. During development, a projection from each doublet microtubule extends to form an accessory microtubule which becomes densely stained. Radial spokes develop that connect the outer doublets with the central region of the axoneme.
Identifier: FBbt:00004950
Synonyms: axial filament
Parent terms: is a cell component; is a male-specific anatomical entity; part of axial complex

Genes expressed here (4):
- Cep290 (Centrosomal protein 290kDa): (adult stage, in situ reporter) PMID:25447994
- chb (chromosome bows): (adult stage, immunohistochemistry) PMID:23520495
- dj (don juan): (spermatogenesis, in situ reporter) PMID:9232593; (adult stage, in situ reporter) PMID:9232593
- Tbce (Tubulin-binding cofactor E): (adult stage, immunohistochemistry) PMID:23121292
